# ameloblast differentiation (GO:0036305)

Organism: Rattus norvegicus
Source: miEAA, GO Annotations indirect mature

microRNAs (1):
rno-miR-30b-5p
